# NADH dehydrogenase complex assembly

Organism: Homo sapiens
Source: Harmonizome dataset GO Biological Process Annotations 2023
Set type: biological process
Association: gene-biological process associations from curated gene annotations
Measurement: association by literature curation

The aggregation, arrangement and bonding together of a set of components to form an NADH dehydrogenase complex. (Gene Ontology, GO_0010257)

Genes (54):
- ACAD9 (acyl-CoA dehydrogenase family member 9)
- BCS1L (BCS1 ubiquinol-cytochrome c reductase complex chaperone)
- COA1 (cytochrome c oxidase assembly factor 1)
- DMAC1 (distal membrane arm assembly component 1)
- DMAC2 (distal membrane arm assembly component 2)
- ECSIT (ECSIT signaling integrator)
- FOXRED1 (FAD dependent oxidoreductase domain containing 1)
- LYRM2 (LYR motif containing 2)
- NDUFA1 (NADH:ubiquinone oxidoreductase subunit A1)
- NDUFA10 (NADH:ubiquinone oxidoreductase subunit A10)
- NDUFA11 (NADH:ubiquinone oxidoreductase subunit A11)
- NDUFA13 (NADH:ubiquinone oxidoreductase subunit A13)
- NDUFA2 (NADH:ubiquinone oxidoreductase subunit A2)
- NDUFA3 (NADH:ubiquinone oxidoreductase subunit A3)
- NDUFA5 (NADH:ubiquinone oxidoreductase subunit A5)
- NDUFA6 (NADH:ubiquinone oxidoreductase subunit A6)
- NDUFA8 (NADH:ubiquinone oxidoreductase subunit A8)
- NDUFA9 (NADH:ubiquinone oxidoreductase subunit A9)
- NDUFAB1 (NADH:ubiquinone oxidoreductase subunit AB1)
- NDUFAF1 (NADH:ubiquinone oxidoreductase complex assembly factor 1)
- NDUFAF2 (NADH:ubiquinone oxidoreductase complex assembly factor 2)
- NDUFAF3 (NADH:ubiquinone oxidoreductase complex assembly factor 3)
- NDUFAF4 (NADH:ubiquinone oxidoreductase complex assembly factor 4)
- NDUFAF5 (NADH:ubiquinone oxidoreductase complex assembly factor 5)
- NDUFAF6 (NADH:ubiquinone oxidoreductase complex assembly factor 6)
- NDUFAF7 (NADH:ubiquinone oxidoreductase complex assembly factor 7)
- NDUFAF8 (NADH:ubiquinone oxidoreductase complex assembly factor 8)
- NDUFB1 (NADH:ubiquinone oxidoreductase subunit B1)
- NDUFB10 (NADH:ubiquinone oxidoreductase subunit B10)
- NDUFB11 (NADH:ubiquinone oxidoreductase subunit B11)
- NDUFB2 (NADH:ubiquinone oxidoreductase subunit B2)
- NDUFB3 (NADH:ubiquinone oxidoreductase subunit B3)
- NDUFB4 (NADH:ubiquinone oxidoreductase subunit B4)
- NDUFB5 (NADH:ubiquinone oxidoreductase subunit B5)
- NDUFB6 (NADH:ubiquinone oxidoreductase subunit B6)
- NDUFB7 (NADH:ubiquinone oxidoreductase subunit B7)
- NDUFB8 (NADH:ubiquinone oxidoreductase subunit B8)
- NDUFB9 (NADH:ubiquinone oxidoreductase subunit B9)
- NDUFC1 (NADH:ubiquinone oxidoreductase subunit C1)
- NDUFC2 (NADH:ubiquinone oxidoreductase subunit C2)
- NDUFS1 (NADH:ubiquinone oxidoreductase core subunit S1)
- NDUFS2 (NADH:ubiquinone oxidoreductase core subunit S2)
- NDUFS3 (NADH:ubiquinone oxidoreductase core subunit S3)
- NDUFS4 (NADH:ubiquinone oxidoreductase subunit S4)
- NDUFS5 (NADH:ubiquinone oxidoreductase subunit S5)
- NDUFS7 (NADH:ubiquinone oxidoreductase core subunit S7)
- NDUFS8 (NADH:ubiquinone oxidoreductase core subunit S8)
- NUBPL (NUBP iron-sulfur cluster assembly factor, mitochondrial)
- OXA1L (OXA1L mitochondrial inner membrane insertase)
- TAFAZZIN (tafazzin, phospholipid-lysophospholipid transacylase)
- TIMM21 (translocase of inner mitochondrial membrane 21)
- TMEM126A (transmembrane protein 126A)
- TMEM126B (transmembrane protein 126B)
- TMEM186 (transmembrane protein 186)

Link: http://amigo.geneontology.org/amigo/term/GO_0010257
